# congenital dyserythropoietic anemia type IIIb

Organism: Homo sapiens
Source: Rat Genome Database disease ontology annotations
Evidence codes: IAGP association of genotype and phenotype

A congenital dyserythropoietic anemia characterized by macrocytic anemia, aberrant giant multinucleated erythroblasts in the bone marrow, and skull defects secondary to severe anemia with ineffective erythropoiesis and that has material basis in homozygous or compound heterozygous mutation in the RACGAP1 gene on chromosome 12q13.

Genes annotated directly (1):
- RACGAP1 (Rac GTPase activating protein 1): IAGP from ClinVar; IAGP from OMIM; IAGP from ClinVar PMID:36200420

Identifier: DOID:0051001
Synonyms: CDAN3B; CDA type IIIb; congenital dyserythropoietic anemia type IIIb, autosomal recessive
Parent terms: is a autosomal recessive disease; is a congenital dyserythropoietic anemia
